regulation of endothelial cell apoptotic process
Danio rerio, Gene Ontology annotations

Any process that modulates the frequency, rate or extent of endothelial cell apoptotic process.

Identifier: GO:2000351
Synonyms: regulation of apoptosis of endothelial cells; regulation of endothelial cell programmed cell death by apoptosis; regulation of killing of endothelial cells; regulation of programmed cell death of endothelial cells by apoptosis; regulation of programmed cell death, endothelial cells
Parent terms: is a regulation of apoptotic process
Regulates: regulates endothelial cell apoptotic process
Aspect: biological process
Evidence codes: IGI genetic interaction; IMP mutant phenotype

Genes annotated directly (1):
- ets1 (ETS proto-oncogene 1, transcription factor): acts upstream of or within, IGI with ZFIN:ZDB-GENO-220714-6 PMID:32628937; IMP PMID:32628937
